GO term: short-chain fatty acyl-CoA dehydrogenase activity
Species: Pseudomonas aeruginosa PAO1
Database: Gene Ontology annotations
Description: Catalysis of the reaction: a short-chain 2,3-saturated fatty acyl-CoA + H+ + oxidized [electron-transfer flavoprotein] = a short-chain (2E)-enoyl-CoA + reduced [electron-transfer flavoprotein]. A short-chain fatty acid has an aliphatic tail containing fewer than 6 carbons.
Identifier: GO:0016937
Synonyms: short-chain acyl CoA dehydrogenase; short-chain-acyl-CoA dehydrogenase activity
Parent terms: is a acyl-CoA dehydrogenase activity
Child terms with annotated genes: 3-methylbutanoyl-CoA dehydrogenase activity (2)
Aspect: molecular function
Evidence codes: IEA electronic annotation

Genes annotated directly (1):
- liuA (isovaleryl-CoA dehydrogenase): enables, IEA

Further genes annotated to more specific terms (1):
- PA2355 (FMNH2-dependent monooxygenase)
